Organism: Candida albicans SC5314
Source: Gene Ontology annotations
Aspect: molecular function
Evidence codes: IBA biological aspect of ancestor; IGI genetic interaction

Genes annotated directly (1):
- PMM1: enables, IGI with SGD:S000001849 PMID:1473182; IBA

GO term: phosphomannomutase activity
Catalysis of the reaction: alpha-D-mannose 1-phosphate = D-mannose 6-phosphate.
Identifier: GO:0004615
Parent terms: is a intramolecular phosphotransferase activity
